Aspartic acid
Homo sapiens, Harmonizome dataset MW Enzyme Metabolite Associations

Link: https://www.kegg.jp/entry/C00049
Set type: metabolite
Association: protein-metabolite associations from low-throughput or high-throughput metabolomics studies
Measurement: association by data aggregation

Genes (16):
- CSAD (cysteine sulfinic acid decarboxylase)
- GOT2 (glutamic-oxaloacetic transaminase 2)
- ASS1 (argininosuccinate synthase 1)
- PAICS (phosphoribosylaminoimidazole carboxylase and phosphoribosylaminoimidazolesuccinocarboxamide synthase)
- ADSS1 (adenylosuccinate synthase 1)
- GOT1 (glutamic-oxaloacetic transaminase 1)
- DARS2 (aspartyl-tRNA synthetase 2, mitochondrial)
- GAD1 (glutamate decarboxylase 1)
- GAD2 (glutamate decarboxylase 2)
- ASNS (asparagine synthetase (glutamine-hydrolyzing))
- ASRGL1 (asparaginase and isoaspartyl peptidase 1)
- CAD (carbamoyl-phosphate synthetase 2, aspartate transcarbamylase, and dihydroorotase)
- ADSS2 (adenylosuccinate synthase 2)
- ASPA (aspartoacylase)
- DARS1 (aspartyl-tRNA synthetase 1)
- IL4I1 (interleukin 4 induced 1)
